Organism: Homo sapiens
Source: MSigDB 2026.2.Hs, KEGG MEDICUS pathways

Members (6):
- INA (internexin neuronal intermediate filament protein alpha)
- NEFH (neurofilament heavy chain)
- NEFL (neurofilament light chain)
- NEFM (neurofilament medium chain)
- PRPH (peripherin)
- PRPH2 (peripherin 2)

Gene set: KEGG_MEDICUS_REFERENCE_NEUROFILAMENT_STRUCTURE
Pathway Definition from KEGG: NEFL,(PRPH,PRPH2,INA) == NEFM,NEFH. Neurofilament structure. Pathway ID: N01853. Pathway type: Reference. Pathway class: nt06541 Cytoskeleton in neurons.
Exact source: N01853
